ribonucleoside binding
Nakaseomyces glabratus CBS 138, Gene Ontology annotations

Binding to a ribonucleoside, a compound consisting of a purine or pyrimidine nitrogenous base linked to ribose.

Identifier: GO:0032549
Parent terms: is a nucleoside binding
Child terms with annotated genes: purine ribonucleoside binding (1)
Aspect: molecular function
Evidence codes: IEA electronic annotation

Genes annotated directly (3):
- CAGL0J01848g: enables, IEA
- CAGL0L02849g: enables, IEA
- RPB2 (DNA-directed RNA polymerase II subunit RPB2): enables, IEA

Further genes annotated to more specific terms (1):
- CAGL0K08932g
